Organism: Rattus norvegicus
Source: miEAA, GO Annotations indirect mature

microRNAs (5):
rno-miR-181a-5p, rno-miR-34a-5p, rno-miR-7a-5p, rno-miR-7b, rno-miR-93-5p

microRNA set: response to hydroperoxide (GO:0033194)
